Organism: Xenopus tropicalis
Source: Gene Ontology annotations
Aspect: molecular function
Evidence codes: IBA biological aspect of ancestor

Genes annotated directly (3):
- rxra (retinoid X receptor alpha): enables, IBA
- rxrb (retinoid X receptor beta): enables, IBA
- rxrg (retinoid X receptor gamma): enables, IBA

GO term: retinoic acid-responsive element binding
Binding to a retinoic acid-responsive element, a variable direct repeat of the sequence PuGGTCA spaced by five nucleotides (DR5) found in the promoters of retinoic acid-responsive genes, to which retinoic acid receptors bind.
Identifier: GO:0044323
Synonyms: RARE binding
Parent terms: is a RNA polymerase II cis-regulatory region sequence-specific DNA binding
